Organism: Rattus norvegicus
Source: miRDB v6.0
Method: targets predicted by MirTarget, scored from 50 to 100; a score above 80 is most likely real

Predicted targets, score 80 to 90 (84):
Pon2, Rgl1, Gnpda2, Dus2, Slc38a2, Fam20c, Tacc2, Grip2, Dstyk, Rnf180, Nr1d2, Pcmtd1, Ankrd44, Grp, Gata6, Stk39, Ddc, Bsdc1, Tpcn1, Luzp1, Bbs7, Slc25a32, Per2, Aida, Tcf21,
Lats2, Bcl2l11, Sorl1, Syap1, Plekha1, Zdhhc5, Itga8, Ppp1r12c, Zfp385d, Tmem229a, Ube2z, Trak2, Cdk16, Insig1, Dusp5, Mier3, Sertad3, Rimbp2, Tnpo1, Zim1, Mapk8, Wrnip1, Nefh, Dyrk2, Npc1,
Grid2, Fmr1, Bcat2, Osbpl8, Col1a2, Ddx3x, Dynlt3, Scaf11, Herc2, Sim2, Polk, Gramd1b, Gramd2b, Prkar1b, Fam135a, Akap10, Wasl, Rad21, Srpra, Mylip, Tagap, Fkbp1a, Ccnc, Ezh2, Sort1,
Abhd13, Glra1, Snap29, Klhl29, Fzd10, Hao2, Cog3, Pias4, Synj1

Predicted targets, score 90 to 100 (67):
- Aars1 (alanyl-tRNA synthetase 1)
- Adam10 (ADAM metallopeptidase domain 10)
- Adamtsl3 (ADAMTS-like 3)
- Arf1 (ARF GTPase 1)
- Armc1 (armadillo repeat containing 1)
- Atxn3 (ataxin 3)
- Bcl11b (BCL11 transcription factor B)
- Bloc1s4 (biogenesis of lysosomal organelles complex 1 subunit 4)
- Bltp1 (bridge-like lipid transfer protein family member 1)
- Btg2 (BTG anti-proliferation factor 2)
- Cbln4 (cerebellin 4 precursor)
- Ccnjl (cyclin J-like)
- Cd69 (Cd69 molecule)
- Cdca7l (cell division cycle associated 7 like)
- Cldn11 (claudin 11)
- Dcaf6 (DDB1 and CUL4 associated factor 6)
- Dnajb9 (DnaJ heat shock protein family (Hsp40) member B9)
- Edem1 (ER degradation enhancing alpha-mannosidase like protein 1)
- Fnip1 (folliculin interacting protein 1)
- Gata2 (GATA binding protein 2)
- Gfpt2 (glutamine-fructose-6-phosphate transaminase 2)
- Hivep1 (HIVEP zinc finger 1)
- Hnf1b (HNF1 homeobox B)
- Hps6 (HPS6, biogenesis of lysosomal organelles complex 2 subunit 3)
- Isca1 (iron-sulfur cluster assembly 1)
- Itga5 (integrin subunit alpha 5)
- Itpr1 (inositol 1,4,5-trisphosphate receptor, type 1)
- Itprid2 (ITPR interacting domain containing 2)
- Klf4 (KLF transcription factor 4)
- Klhl14 (kelch-like family member 14)
- Kmt5b (lysine methyltransferase 5B)
- Lhfpl2 (LHFPL tetraspan subfamily member 2)
- Man2a1 (mannosidase, alpha, class 2A, member 1)
- Map1b (microtubule-associated protein 1B)
- Nefm (neurofilament medium chain)
- Nox4 (NADPH oxidase 4)
- P3h3 (prolyl 3-hydroxylase 3)
- Pcolce2 (procollagen C-endopeptidase enhancer 2)
- Peak1 (pseudopodium-enriched atypical kinase 1)
- Pip5k1c (phosphatidylinositol-4-phosphate 5-kinase type 1 gamma)
- Pkdcc (protein kinase domain containing, cytoplasmic)
- Plekhb2 (pleckstrin homology domain containing B2)
- Pnisr (PNN interacting serine and arginine rich protein)
- Pp2d1 (protein phosphatase 2C-like domain containing 1)
- Ppcs (phosphopantothenoylcysteine synthetase)
- Ppp1r37 (protein phosphatase 1, regulatory subunit 37)
- Ptar1 (protein prenyltransferase alpha subunit repeat containing 1)
- Ptpro (protein tyrosine phosphatase, receptor type, O)
- Rbpms2 (RNA binding protein, mRNA processing factor 2)
- Rgs17 (regulator of G-protein signaling 17)
- Rhpn2 (rhophilin, Rho GTPase binding protein 2)
- Rsbn1 (round spermatid basic protein 1)
- Slc12a5 (solute carrier family 12 member 5)
- Slc17a6 (solute carrier family 17 member 6)
- Slc24a3 (solute carrier family 24 member 3)
- Spryd4 (SPRY domain containing 4)
- Tef (TEF transcription factor, PAR bZIP family member)
- Tent4a (terminal nucleotidyltransferase 4A)
- Tfdp2 (transcription factor Dp-2)
- Tgif1 (TGFB-induced factor homeobox 1)
- Tob1 (transducer of ErbB-2.1)
- Ttc9 (tetratricopeptide repeat domain 9)
- Ugp2 (UDP-glucose pyrophosphorylase 2)
- Usp28 (ubiquitin specific peptidase 28)
- Usp36 (ubiquitin specific peptidase 36)
- Xrn1 (5'-3' exoribonuclease 1)
- Zfp287 (zinc finger protein 287)

Transcript models since retired from RefSeq, score 80 or more (1):
- NM_001105789

microRNA: rno-miR-92a-3p
